Organism: Homo sapiens
Source: Enrichr library BioPlex 2017
Set type: proteins that physically interact with the named protein or belong to its complex
Resource: http://bioplex.hms.harvard.edu/

Genes (18):
- ACTBL2 (actin beta like 2)
- ARHGEF10 (Rho guanine nucleotide exchange factor 10)
- ENDOV (endonuclease V)
- FKBPL (FKBP prolyl isomerase like)
- GBP1 (guanylate binding protein 1)
- IQCN (IQ motif containing N)
- LDLRAD4 (low density lipoprotein receptor class A domain containing 4)
- LIPF (lipase F, gastric type)
- LMO2 (LIM domain only 2)
- LTBR (lymphotoxin beta receptor)
- PPARD (peroxisome proliferator activated receptor delta)
- PRIM1 (DNA primase subunit 1)
- PRIM2 (DNA primase subunit 2)
- RABGEF1 (RAB guanine nucleotide exchange factor 1)
- RBCK1 (RANBP2-type and C3HC4-type zinc finger containing 1)
- SHARPIN (SHANK associated RH domain interactor)
- SNTG2 (syntrophin gamma 2)
- ZNF785 (zinc finger protein 785)

Set: RNF31
